GO term: negative regulation of double-strand break repair via nonhomologous end joining
Species: Mus musculus
Database: Gene Ontology annotations
Description: Any process that stops, prevents or reduces the frequency, rate or extent of double-strand break repair via nonhomologous end joining.
Identifier: GO:2001033
Synonyms: negative regulation of NHEJ
Parent terms: is a negative regulation of double-strand break repair; is a regulation of double-strand break repair via nonhomologous end joining
Regulates: negatively regulates double-strand break repair via nonhomologous end joining
Aspect: biological process
Evidence codes: IEA electronic annotation; ISO sequence orthology; ISS sequence or structural similarity

Genes annotated directly (2):
- Cyren (cell cycle regulator of NHEJ): involved in, IEA; ISS; ISO
- Hmga2 (high mobility group AT-hook 2): involved in, ISS; ISO

Genes annotated directly: involved in, ISS; IEA; ISO (5):
- Mre11a (MRE11A homolog A, double strand break repair nuclease)
- Ercc6 (excision repair cross-complementing rodent repair deficiency, complementation group 6)
- Nudt16l1 (nudix hydrolase 16 like 1)
- Aunip (aurora kinase A and ninein interacting protein)
- Hsf1 (heat shock factor 1)
